# Thiamine metabolism

Organism: Rattus norvegicus
Source: PANTHER Pathway, Enrichment Map gene sets
Note: members projected from human orthologs

Genes (2):
- Thtpa (thiamine triphosphatase)
- Tpk1 (thiamin pyrophosphokinase 1)

Identifier: P02780
